Transcription factor: Dmel\CG2875 (uncharacterized protein)
Species: Drosophila melanogaster
Database: TFLink, small- and large-scale evidence

Targets (4):
- RpS27 (Ribosomal protein S27)
- Ripalpha (RPA-interacting protein alpha)
- Nup37 (Nucleoporin 37kD)
- RpL7 (Ribosomal protein L7)
